Organism: Homo sapiens
Source: Human Phenotype Ontology gene annotations

Genes with this phenotype in their diseases (2):
- IKZF5 (IKAROS family zinc finger 5): thrombocytopenia 7 (OMIM:619130, 7/7)
- GATA1 (GATA binding protein 1): beta-thalassemia-X-linked thrombocytopenia syndrome (OMIM:314050, 3/3)

Phenotype: Reduced platelet alpha granules
A reduced number of platelet alpha granules.
Identifier: HP:0033536
Parent terms: is a Abnormal number of alpha granules
